GO0008199 ferric iron binding
Homo sapiens, miEAA, miRWalk GO mature

microRNAs (19):
- hsa-miR-133a-3p
- hsa-miR-192-5p
- hsa-miR-935
- hsa-miR-124-3p
- hsa-miR-100-5p
- hsa-miR-506-3p
- hsa-miR-335-5p
- hsa-miR-620
- hsa-miR-559
- hsa-miR-215-5p
- hsa-miR-624-3p
- hsa-miR-941
- hsa-miR-589-5p
- hsa-miR-17-5p
- hsa-miR-16-5p
- hsa-miR-26b-5p
- hsa-miR-522-3p
- hsa-miR-299-3p
- hsa-miR-1270
